Gene class: Hereditary multiple exostoses
Species: Homo sapiens
Database: Human Protein Atlas

Genes (2):
- EXT2 (exostosin glycosyltransferase 2)
- EXT1 (exostosin glycosyltransferase 1)
